Compounds and their targets, Probes & Drugs
Organism: Homo sapiens

PD139164: ERN1 (covalent; biochemical pActivity 6.59; cellular pActivity 6.59)
IRE1 Inhibitor III: ERN1 (covalent; biochemical pActivity 6.69; cellular pActivity 6.69)
PD139173: ERN1 (covalent; biochemical pActivity 6.74; cellular pActivity 6.74)
PD139161: ERN1 (covalent; biochemical pActivity 6.7; cellular pActivity 6.7)
PD139169: ERN1 (covalent; biochemical pActivity 6.82; cellular pActivity 6.82)
PD139170: ERN1 (covalent; biochemical pActivity 6.93; cellular pActivity 6.93)
PD139172: ERN1 (covalent; biochemical pActivity 6.93; cellular pActivity 6.93)
PD139166: ERN1 (covalent; biochemical pActivity 6.95; cellular pActivity 6.95)
PD139171: ERN1 (covalent; biochemical pActivity 6.95; cellular pActivity 6.96)
APY29: ERN1 (inhibitor)
GSK2850163: ERN1 (inhibitor; biochemical pActivity 5.23; cellular pActivity 6.76)
MKC9989: ERN1 (inhibitor; covalent)
PD193561: ERN1 (inhibitor; covalent)
PD193726: ERN1 (inhibitor; covalent)
PMID24749861C34: ERN1 (inhibitor; covalent; biochemical pActivity 7.33; cellular pActivity 7.33)
PD194599: ERYA (inhibitor; covalent)
Sepin-1: ESPL1 (biochemical pActivity 4.75; cellular pActivity 4.82)
Estradiol dienanthate: ESR1 (agonist); ESR2 (agonist)
GTX-758: ESR1 (agonist, modulator; biochemical pActivity 7.66; drug target); ESR2 (biochemical pActivity 7.82)
Estetrol: ESR1 (agonist, modulator; biochemical pActivity 8.31; cellular pActivity 8.31); ESR2 (agonist; biochemical pActivity 7.72; cellular pActivity 7.72)
DIARYLPROPIONITRILE: ESR1 (agonist; biochemical pActivity 7.18; cellular pActivity 6.6); ESR2 (agonist; biochemical pActivity 8.6; cellular pActivity 8.96)
 16.alpha.-hydroxy Estrone: ESR1 (agonist; biochemical pActivity 9.1)
MK-6913: ESR1 (agonist; drug target); ESR2 (agonist; drug target)
AMCENESTRANT: ESR1 (antagonist)
HEXESTROL: ESR1 (antagonist; biochemical pActivity 10.3)
GSK5182: ESR1 (antagonist; biochemical pActivity 6.49); ESRRG (inverse agonist; biochemical pActivity 7.1; cellular pActivity 6.84); ESRRB (cellular pActivity 5.46)
compound 17b [PMID: 35286086]: ESR1 (antagonist; biochemical pActivity 8.34); EGFR (inhibitor; biochemical pActivity 8.6)
methyl-piperidino-pyrazole: ESR1 (antagonist; biochemical pActivity 8.57)
compound 5 [PMID: 40393772]: ESR1 (antagonist; biochemical pActivity 8.8)
IMLUNESTRANT: ESR1 (antagonist; biochemical pActivity 9.51; cellular pActivity 8.27)
LSZ-102: ESR1 (antagonist; biochemical pActivity 9.52; cellular pActivity 8.22)
TAS-108 FREE BASE: ESR1 (antagonist; drug target)
fluoroestradiol: ESR1 (binding agent); ESR2 (binding agent)
BAY-503: ESR1 (biochemical pActivity 10.85); ESR2 (biochemical pActivity 7.64)
PD182455: ESR1 (biochemical pActivity 4.12); ESR2 (biochemical pActivity 4.73; cellular pActivity 5.76)
PD246175: ESR1 (biochemical pActivity 4.22); ESR2 (biochemical pActivity 4.85)
THIOGENISTEIN: ESR1 (biochemical pActivity 4.25); ESR2 (biochemical pActivity 5.87; cellular pActivity 6.9)
PD183124: ESR1 (biochemical pActivity 4.27); ESR2 (biochemical pActivity 5.07; cellular pActivity 6.02)
PD194494: ESR1 (biochemical pActivity 4.4); SFN (stabiliser; covalent)
PD145040: ESR1 (biochemical pActivity 4.48)
